GO term: diacylglycerol catabolic process
Species: Aspergillus nidulans FGSC A4
Database: Gene Ontology annotations
Description: The chemical reactions and pathways resulting in the breakdown of diacylglycerol, a glyceride in which any two of the R groups (positions not specified) are acyl groups while the remaining R group can be either H or an alkyl group.
Identifier: GO:0046340
Synonyms: diacylglycerol breakdown; diacylglycerol catabolism; diacylglycerol degradation; diglyceride catabolism
Parent terms: is a diacylglycerol metabolic process; is a acylglycerol catabolic process
Aspect: biological process
Evidence codes: IBA biological aspect of ancestor

Genes annotated directly (1):
- ANIA_08743 (lipase family protein): involved in, IBA
